Disease: mitochondrial DNA depletion syndrome 5
Species: Homo sapiens
Database: Rat Genome Database disease ontology annotations
Description: A mitochondrial DNA depletion syndrome that is characterized by infantile onset of hypotonia, progressive neurologic deterioration, a hyperkinetic-dystonic movement disorder, external ophthalmoplegia, deafness, and variable renal tubular dysfunction, and has material basis in autosomal recessive inheritance of homozygous or compound heterozygous mutation in the beta subunit of the succinate-CoA ligase gene on chromosome 13q14.
Identifier: DOID:0080124
Synonyms: mitochondrial DNA depletion syndrome 5 (encephalomyopathic with or without methylmalonic aciduria); MITOCHONDRIAL DNA DEPLETION SYNDROME, ENCEPHALOMYOPATHIC FORM WITH METHYLMALONIC ACIDURIA; mitochondrial DNA depletion syndrome, encephalomyopathic form, with methylmalonic aciduria, autosomal recessive; mitochondrial DNA depletion syndrome, encephalomyopathic form, with or without methylmalonic aciduria, autosomal recessive, SUCLA2-related; MTDPS5; SUCLA2-RELATED CONDITION
Parent terms: is a autosomal recessive disease; is a mitochondrial DNA depletion syndrome; is a mitochondrial encephalomyopathy; is a amino acid metabolic disorder
Evidence codes: IAGP association of genotype and phenotype; ISS sequence or structural similarity

Genes annotated directly (2):
- SUCLA2 (succinate-CoA ligase ADP-forming subunit beta): IAGP from OMIM; IAGP from ClinVar PMID:15877282; IAGP from ClinVar PMID:20843780; 6 more
- RCBTB2 (RCC1 and BTB domain containing protein 2): IAGP from ClinVar PMID:15877282
